Set: Left Ventricular Noncompaction Cardiomyopathy
Species: Homo sapiens
Database: Harmonizome dataset DisGeNET Gene-Disease Associations
Description: Left ventricular non-compaction (LVNC) is characterized by prominent left ventricular trabeculae and deep inter-trabecular recesses. The myocardial wall is often thickened with a thin, compacted epicardial layer and a thickened endocardial layer. In some patients, LVNC is associated with left ventricular dilatation and systolic dysfunction, which can be transient in neonates. (Human Phenotype Ontology, HP_0011664)
Link: https://www.disgenet.org/browser/0/1/0/C4021133
Set type: disease
Association: gene-disease associations curated from genetic association studies
Measurement: genetic association by data aggregation from genome-wide association and other genetic association studies

Genes (38):
MYH7 NUBPL SCN5A TAFAZZIN XIRP1 MIB1 ACTC1 PLEC MIPEP NOTCH1 TBX20 GJA1 SMUG1 CBLL2 MT-CO3 RBM20 PLEKHM2 DTNA RYR2 DSP TPM1 PRKN NONO FBN1 NNT
TTN MYH7B LDB3 GATA4 PRDM16 SLC39A8 HCN4 MUL1 CASZ1 TNNT2 CYP2C9 NKX2-5 YWHAE
